# P-type proton-exporting transporter activity

Organism: Dictyostelium discoideum
Source: Gene Ontology annotations
Aspect: molecular function
Evidence codes: IBA biological aspect of ancestor; IDA direct assay; IEA electronic annotation; TAS traceable author statement

Enables the transfer of protons from one side of a membrane to the other according to the reaction: ATP + H2O + H+(in) = ADP + phosphate + H+(out). These transporters use a phosphorylative mechanism, which have a phosphorylated intermediate state during the ion transport cycle.

Genes annotated directly (1):
- patB (P-type ATPase): enables, IDA PMID:9421912; TAS PMID:9421912; IEA; IBA

Identifier: GO:0008553
Synonyms: hydrogen exporting ATPase activity, phosphorylative mechanism; proton-transporting ATPase activity
Parent terms: is a proton transmembrane transporter activity; is a P-type ion transporter activity; is a ATPase-coupled monoatomic cation transmembrane transporter activity
